negative regulation of cellular response to drug
Nakaseomyces glabratus CBS 138, Gene Ontology annotations

Any process that stops, prevents or reduces the frequency, rate or extent of cellular response to drug.

Identifier: GO:2001039
Parent terms: is a negative regulation of cellular process; is a negative regulation of response to drug; is a regulation of cellular response to drug
Regulates: negatively regulates cellular response to xenobiotic stimulus
Aspect: biological process
Evidence codes: IMP mutant phenotype

Genes annotated directly (1):
- STB5 (Stb5p): acts upstream of or within, IMP PMID:23229483
